Organism: Gallus gallus
Source: Gene Ontology annotations
Aspect: cellular component
Evidence codes: IEA electronic annotation

Genes annotated directly (1):
- LAMA4 (laminin subunit alpha 4): part of, IEA

GO term: laminin-421 trimer
A laminin complex composed of alpha4, beta2 and gamma1 polypeptide chains.
Identifier: GO:0043258
Synonyms: laminin-421 complex; laminin-9 complex
Parent terms: is a laminin trimer
